TCFL5 (transcription factor like 5)
Homo sapiens, ChEA3 tissue library, ovary

Content: genes co-expressed with the factor in samples of this tissue

Co-expressed genes (300):
CENPH GCSH HCN2 SMURF2P1 COX5A PDXP DBIL5P CRTAP FUCA2 ASIC1 SRP9P1 C1QBP DHFR MANEAL CENPN EEF2 RP11-343C2.11 SFXN1 CGA FAM131C MSH5-SAPCD1 RP11-849F2.7 UTP18 NFS1 SYT3
RP11-178C3.1 SFXN3 PODXL2 PDCD2 RP11-562I5.2 HMG20B L1CAM MRPL23 HPDL TMED3 RP1-89D4.1 EME1 AURKA EMC8 RP11-1072C15.1 SPAG5 NME2 SLC25A43 GINS2 MAPK4 HOXC13 ATP5MF-PTCD1 FLYWCH2 VDAC1 TOR1B
TKT C19orf73 MACROD1 POLDIP2 RFWD3 SLC35B2 BASP1 UFSP1 H2AJ GSPT1 GLP2R CERS2 AP1S1 TEX46 PRPS1 MYDGF TUFM MCM7 ACSL3 TACO1 TRAP1 HEXB RCCD1 SSR4P1 HSBP1L1
BLMH ZG16B AFG2B LRP11 TRIP13 DUSP4 CDC45 PTGES3 TOMM40 XTBD1 RRM1 MRPS27 RFC5 PPIA CCDC47 HARS2 ATP1B3 ISCA1P1 RACGAP1 HNRNPAB RPL23AP42 DHRS13 MPG SMARCD2 FUBP3
ABHD12 MSRB2 DUS2 RPS2P5 IMPA2 UBE2T RPL12P19 ANKRD13B SAE1 PCNPP1 PRDX1 CDCA5 G6PD LIMCH1 PSMC3IP CENPA ENDOG OCEL1 GALK1 PBK FEN1 SZRD1 TRIM37 CHPT1 RPS24P8
CSTF3 FANCI HPCAL1 SHB MRFAP1 DTL VPS4A PRAF2 CLPSL2 CA9 ERGIC1 RP11-745A24.2 PDAP1 SAP30 ST6GALNAC4 PSMD12 RP11-278C7.1 HEXIM2 LRRC59 CDYL2 RP11-266L9.4 NUDT2 METRN TIGD6 RPL12P10
SLC27A4 ETFA HCCS SLC7A5 RBM3 COX11 ICMT ZFP91 KYAT1 NME1 PRDX4 TMEM160 SENP3 PHKA1 FAM120AOS SNF8 RP13-672B3.2 ALPI RP13-685P2.7 CTD-2165H16.3 CLMP GCSHP5 CCT5 MFSD12 SHCBP1
MRGBP CDKN3 CIB1 RP11-187C18.3 SMOC1 C6orf120 ATF4 IFNWP2 SRSF1 MTFR1 PSMD6 MT-ND4L IRX2 PELP1 RP11-977G19.10 KPNB1 UCHL5 NSUN2 TLE6 CT83 DHFRP1 TPSP2 OTUD5 HEY1 PRTN3
SSTR1 MBTPS1 PDSS1 HAUS4 YBX1 PPP2R5D UBFD1 F8A3 AC004129.9 RP11-248E9.7 TRBV20OR9-2 GOLM1 DSN1 HINT2 TERF2IP RPL4 WBP1LP2 RP11-80H5.5 RPL26 TAFAZZIN MRPL12 AP2B1 DHX16 RP11-73M18.2 PTPA
VKORC1 RPS2 IL17D NPM1 CCT7 RFESD GDE1 DCUN1D5 RP11-579D7.8 PEX12 IRX2-DT MRPL35P2 UQCC6 SERPINB6 HTRA2 KCNN4 MAGEB2 RPSAP14 SMS MTARC1 GLRX2 PITHD1 ANKRD9 NUSAP1 ASPH
RP11-431K24.2 PFDN4 NICOL1 BZW1 CNFN DNAJC25-GNG10 DYNC2I2 GPD1L HR FOXI1 FH RP3-417G15.1 PGK1 RPS3AP2 STIP1 DEPDC7 RP11-399E6.2 TIMP4 EEF1A2 SMG8 GAL RSAD1 PIR GALNT2 SLF1
NBPF8 AKR7A2 FSTL3 EIF5A PFDN6 VTI1B GSC2 HNRNPA1P16 ENOPH1 NLN CHCHD2P4 CDC25C NCS1 NAE1 RBBP7 HBZ PSMA4 DCAF13P2 TROAP TTC19 AKT1S1 PIGCP1 ANKRD29 LAS1L VMA12
